Gene list: increased spleen white pulp amount
Species: Mus musculus (genes given as human orthologs)
Database: Harmonizome dataset MPO Gene-Phenotype Associations
Description: increase in the quantity of the parenchymatous tissue of the spleen that surrounds splenic blood vessels, consists of compact masses of lymphatic cells and is where foreign material removed from the blood is used to initiate an immune reaction that results in the production of antibodies (Mammalian Phenotype Ontology, MP_0008478)
Link: http://www.informatics.jax.org/searches/Phat.cgi?id=MP:0008478
Set type: phenotype
Association: gene-phenotype associations from phenotyping studies of knockout mice
Measurement: association by various assays depending on phenotype

Genes (21):
- APCS (amyloid P component, serum)
- B3GNT5 (UDP-GlcNAc:betaGal beta-1,3-N-acetylglucosaminyltransferase 5)
- BHLHE40 (basic helix-loop-helix family member e40)
- BUB1B (BUB1 mitotic checkpoint serine/threonine kinase B)
- CDKN2A (cyclin dependent kinase inhibitor 2A)
- CDKN2C (cyclin dependent kinase inhibitor 2C)
- DIDO1 (death inducer-obliterator 1)
- FLT3 (fms related receptor tyrosine kinase 3)
- FOXP3 (forkhead box P3)
- IGHM (immunoglobulin heavy constant mu)
- IKZF1 (IKAROS family zinc finger 1)
- LYN (LYN proto-oncogene, Src family tyrosine kinase)
- MFGE8 (milk fat globule EGF and factor V/VIII domain containing)
- MXI1 (MAX interactor 1, dimerization protein)
- PTPRC (protein tyrosine phosphatase receptor type C)
- SLC4A4 (solute carrier family 4 member 4)
- STEAP3 (STEAP3 metalloreductase)
- TIPE2 (TNF alpha induced protein 8 like 2)
- TNFRSF13B (TNF receptor superfamily member 13B)
- TNIP1 (TNFAIP3 interacting protein 1)
- TOM1L2 (target of myb1 like 2 membrane trafficking protein)
